# CLN12 disease

Organism: Homo sapiens
Source: Orphanet rare diseases and associated genes

A rare neuronal ceroid lipofuscinosis characterized by juvenile-onset (11-13 years) ataxia, unsteady gait, severe myoclonus and mood disturbance, progressing with clear extrapyramidal symptoms (including akinesia, rigidity and dysarthric speech) in 5 years following the diagnosis.

Associated genes (1):
- ATP13A2 (ATPase cation transporting 13A2): disease-causing germline mutation(s), PMID:22388936

Identifier: ORPHA:314632
Parent terms: is a Neuronal ceroid lipofuscinosis; is a Progressive myoclonic epilepsy; is a ATP13A2-related parkinsonism
